# NONHSAG042392

Organism: Homo sapiens
Source: miEAA, NPInter mature

microRNAs (2):
hsa-miR-371a-3p, hsa-miR-668-3p
